Gene set: Lung v1-L2-Proximal Basal
Species: Homo sapiens
Database: Enrichr library Azimuth 2023
Set type: marker genes of a cell type
Resource: https://azimuth.hubmapconsortium.org/

Genes (9):
- CLCA4 (chloride channel accessory 4)
- KRT5 (keratin 5)
- SERPINB4 (serpin family B member 4)
- KRT19 (keratin 19)
- CLCA2 (chloride channel accessory 2)
- ADH7 (alcohol dehydrogenase 7 (class IV), mu or sigma polypeptide)
- TSPAN8 (tetraspanin 8)
- PERP (p53 apoptosis effector related to PMP22)
- SUSD4 (sushi domain containing 4)
